Compound: ALISERTIB
Species: Homo sapiens
Database: DGIdb

Targets (44):
- ABL1 (ABL proto-oncogene 1, non-receptor tyrosine kinase): DTC
- AURKA (aurora kinase A): inhibitor; CIViC, CancerCommons, ChEMBL, DTC, GuideToPharmacology, MyCancerGenome, MyCancerGenomeClinicalTrial, TALC, TTD, TdgClinicalTrial
- AURKB (aurora kinase B): CIViC, DTC
- BLK (BLK proto-oncogene, Src family tyrosine kinase): DTC
- BRSK1 (BR serine/threonine kinase 1): DTC
- BTK (Bruton tyrosine kinase): DTC
- CCNE1 (cyclin E1): ClearityFoundationBiomarkers
- CDK8 (cyclin dependent kinase 8): DTC
- CLK4 (CDC like kinase 4): DTC
- CSNK2A1 (casein kinase 2 alpha 1): DTC
- EGFR (epidermal growth factor receptor): DTC
- EPHA2 (EPH receptor A2): DTC
- ERBB2 (erb-b2 receptor tyrosine kinase 2): DTC
- ERBB4 (erb-b2 receptor tyrosine kinase 4): DTC
- FER (FER tyrosine kinase): DTC
- FGFR1 (fibroblast growth factor receptor 1): DTC
- FGFR3 (fibroblast growth factor receptor 3): DTC
- FLT1 (fms related receptor tyrosine kinase 1): DTC
- FLT3 (fms related receptor tyrosine kinase 3): JAX-CKB
- FRK (fyn related Src family tyrosine kinase): DTC
- GRK5 (G protein-coupled receptor kinase 5): DTC
- KDR (kinase insert domain receptor): DTC
- KRAS (KRas proto-oncogene, GTPase): CIViC
- LCK (LCK proto-oncogene, Src family tyrosine kinase): DTC
- LIMK1 (LIM domain kinase 1): DTC
- LRRK2 (leucine rich repeat kinase 2): DTC
- LTK (leukocyte receptor tyrosine kinase): DTC
- MYC (MYC proto-oncogene, bHLH transcription factor): ClearityFoundationBiomarkers
- NTRK1 (neurotrophic receptor tyrosine kinase 1): DTC
- NTRK2 (neurotrophic receptor tyrosine kinase 2): DTC
- NTRK3 (neurotrophic receptor tyrosine kinase 3): DTC
- PDPK1 (3-phosphoinositide dependent protein kinase 1): DTC
- PIM3 (Pim-3 proto-oncogene, serine/threonine kinase): DTC
- PLK4 (polo like kinase 4): DTC
- PRKACA (protein kinase cAMP-activated catalytic subunit alpha): DTC
- PTK2 (protein tyrosine kinase 2): DTC
- RET (ret proto-oncogene): DTC
- ROS1 (ROS proto-oncogene 1, receptor tyrosine kinase): DTC
- RPS6KA3 (ribosomal protein S6 kinase A3): DTC
- SLK (STE20 like kinase): DTC
- SRC (SRC proto-oncogene, non-receptor tyrosine kinase): DTC
- SRPK1 (SRSF protein kinase 1): DTC
- TNK2 (tyrosine kinase non receptor 2): DTC
- YES1 (YES proto-oncogene 1, Src family tyrosine kinase): DTC
